Organism: Homo sapiens
Source: Harmonizome dataset GO Biological Process Annotations 2025
Set type: biological process
Association: gene-biological process associations from curated gene annotations
Measurement: association by literature curation

Genes (8):
EXOSC10, EXOSC2, EXOSC3, EXOSC4, EXOSC5, EXOSC6, PARN, TENT4B

Gene list: poly(A)-dependent snoRNA 3'-end processing
Link: http://amigo.geneontology.org/amigo/term/GO:0071051
